Organism: Danio rerio
Source: FishEnrichr library GO Biological Process 2018
Set type: genes annotated to a Gene Ontology biological process

Genes (26):
ptger2b, adrb2b, rxfp2a, adcy3a, pth2, rxfp2b, rxfp2l, pth2ra, gpr101, ghrh, ptger1c, adrb2a, lgr6, ptger2a, drd3, gna13b, gpr78a, si:ch211-132f19, tshr, ptger1b, ucn3l, gnas, gpr78b, drd4a, ptgfr,
gna13a

Gene list: si:dkey-206f10
